Organism: Homo sapiens
Source: Rat Genome Database disease ontology annotations
Evidence codes: EXP inferred from experiment; IAGP association of genotype and phenotype

Genes annotated directly (1):
- COL2A1 (collagen type II alpha 1 chain): EXP from CTD; IAGP from OMIM; IAGP from ClinVar PMID:12429249; 11 more

Disease: Czech Dysplasia, Metatarsal Type
Identifier: DOID:9005817
Synonyms: Czech dysplasia; OSTEOARTHRITIS WITH MILD SPONDYLOEPIPHYSEAL DYSPLASIA; Progressive Pseudorheumatoid Dysplasia with Hypoplastic Toes; Spondyloarthropathy with Short Third and Fourth Toes; spondyloepiphyseal dysplasia with precocious osteoarthritis
Parent terms: is a osteochondrodysplasia
